# PMC11732233-mmc1.pdf-152-HIC2_HIC2

Organism: Homo sapiens
Source: Harmonizome dataset Rummagene Transcription Factor Associations 2026
Set type: transcription factor
Association: gene-transcription factor associations from automated text-mining of biomedical literature
Measurement: association by text-mining

Genes (34):
AKIP1 CCNA2 CCNG2 CCT8 CD164 CD22 DTWD1 EGLN3 EIF4ENIF1 ELOVL2 ELOVL6 EPHA1 GATB HEY1 ICMT JTB KCNJ8 MID1 NUCKS1 PAPOLA PAX7 PHEX RIOK3 SEMA3F SHOX
SUPT20H SYN2 TDRKH THRA TINAGL1 TM6SF1 UROD USP20 ZNF236

Study: PMC11732233
